Factor: MITF (melanocyte inducing transcription factor) (part 8 of 8)
Species: Homo sapiens
Database: GTRD 20.06
Method: at least one ChIP-seq meta-cluster of the factor in the promoter, -1000 to +100 bp from the transcription start site

Bound genes, continued:
HMG20A, FCGRT, RBM28, ENSG00000139323, ENSG00000257343, AL133520.1, TMBIM1, SLFN13, SLC15A3, PLCH2, PCLAF, NREP, TTBK1, MIDN, EFEMP1, KCNJ2-AS1, TUBD1, TARBP2, RAB9A, VPS54, CHCHD4, PALD1, ZNF622, THPO, VMP1,
RCAN2-DT, FAM131B-AS2, LOC124901582, APBB1, TMEM105, RELCH, TRMT11, YWHAH-AS1, ULBP2, TPM3P9, AL732323.1, DDB2, AC130710.1, GATD1-DT, PHLDB3, FBLN1, LOC105372165, ZNF621, TP53TG1, MIR1253, CLEC4M, RPS27AP4, AC120024.1, FEM1A, TMEM205,
DCTPP1, AL354836.1, HPS5, RALBP1, ZNF799, RNFT1, MIR6855, ENSG00000227110, COL14A1, C1orf174, XPC, ZC3H12C, ENSG00000225675, AC082650.1, AHSA2P, LMTK3, ESD, ZNF484, CHPF, WDR76, SNORD49A, GALT, HDIP1, RDH10, COQ6,
MAD2L1, CCDC140, RNU7-52P, DDX59, RAB33B, TRMT10A, ENSG00000223714, DCAF6, SGO1, TYSND1, RORA, COQ5, IGLV3-22, REC8, LOC124903372, SNX30-DT, B4GALT1-AS1, PTMA, APCS, ENSG00000270754, ITGB2, LOC124900284, PLIN3, SYNGR3, BSN-DT,
ENSG00000229155, PLPP6, EXD3, AKR1A1, CCDC92, ENSG00000279212, GEM, TTC8, PTPRM, P3H2-AS1, SSBP4, TTLL4, ENSG00000227790, AC135048.3, B4GALT1, SMIM10L2B, AC093915.1, SSC4D, DCBLD1, AC090826.2, ENO1, AC116914.1, CCDC144A, KIF3C, TSPAN17,
PSMD2, OCEL1, RNU5E-6P, ANXA2R-AS1, MIR3178, TMEM183A, H1-1, AC018553.1, IGLV2-18, DBIL5P, HOXA11-AS, NUS1, ENSG00000271727, BCL3, AC006547.3, AP004609.3, WNT1, ENSG00000279154, ESPL1, CTNNBIP1-AS1, LRRC52-AS1, AC093911.1, PEBP4-AS1, B4GALNT1, ITGA9,
METRN, LMNTD2, UBA7, DIO2, SCP2, PSMD4, UPF2, STPG2, CAMTA1, SYT12, HINT1, LTAP1, ENSG00000229400, ADHFE1, AC078850.2, AL139824.1, ANKRD11, LY6D, PLAGL1, FAM242A, MYO1F, CCDC9B, CEP89, KLHDC8A, PPP4R1,
AC007603.1, SNX25P1, NEK8, SLC43A2, ENSG00000228196, HDAC7, KCNJ13, AFMID, ABCA4, FGFR1, RNF213-AS1, AL139286.2, RNA5SP200, ENSG00000278513, SCFD2, ANP32B, GAR1, H1-2, DHDDS, PRR23C, MIR4999, FSCN1, LOC124904687, FBXO45, DTWD2,
MT-ND1, PRPF19, ENSG00000217159, ENSG00000258581, TMEM53, IZUMO1, RPAIN, LINC01115, GDF11, NHLRC3, ENSG00000260657, FNDC3A, PEX14, FER1L5, GLUL, FAM169A, SNX15, ZNF487, LINC01391, CTDNEP1, GGCT, MAP3K4, CYP46A1, GALK1, ZNF26,
STK17B, ENSG00000275839, OR1J4, PXYLP1, ENSG00000271853, KCNMA1, DAND5, TRMT61A, EMSY, SACK1E, ENSG00000277357, ARHGEF1, PITPNA-AS1, TRBV3-1, DCUN1D3, MANBA, UNC13D, ADCK1, MDGA2, HSCB, FAM167B, ACTR5, IFI6, AL031280.1, ENSG00000233933,
PHLPP1, KIF27, CUL4A, SNAP25, TSPAN15, LAMA2, LINC01550, ENSG00000198106, MIR4522, CASTOR3P, JOSD1, KCTD3, LOC107984643, METAP1D, EDN1, UBAC2, TAX1BP3, TWF2-DT, NPEPPS, AC004869.2, GLYATL1-AS1, DBNDD2, A1BG, NDE1, CPLX2,
ENSG00000237864, AUNIP, DYNLT1, SCMH1-DT, LOC100421674, KHDC1, PRKCA, BIRC5, TPRKB, AL392086.1, AC087565.2, PPP3R1, ENSG00000250938, NFRKB, AL117332.1, CSTF1, AL160313.1, TMEM242, ARHGAP40, EMC3, LINC01090, PTK7, ENSG00000256176, USP12, DYNC2H1,
EIF2B5, NHLH1, EHHADH, COMMD9, HINT3, SEC61G, PDCD10, RMC1, ATP5ME, ATRNL1, LY6E, LOC105372710, KLHL12, DNAJB14, SORBS2, ASB1, NR4A2, FLI1, DMTF1-AS1, TASOR2, TMEM191C, NRN1, ECRG4, MRPS24, NACAP8,
AL158071.4, STAP2, ZC3H6, ENSG00000257818, RPL23AP5, DUT, ENSG00000230433, COL8A1, AC011815.1, HNRNPH3, PCDHGB7, MAP7, FAM20B, CAP1, PARP8, ENSG00000229299, ZNF767P, MIR8070, LINC02268, DDX28, AL162412.1, MAN1B1, LINC02317, AC105924.1, PTGER2,
WDR35-DT, VPS9D1-AS1, SHTN1, RTRAF, MYBPHL, SOX2-OT, NKTR, DLC1, CEACAM21, C1orf21, AL109936.2, ENSG00000259259, TRIM11, ENSG00000263809, TRIP6, PAFAH1B2P2, LINC01411, CD2AP, TRCR1, ENSG00000226564, APOL6, HIPK3, ENPEP, STXBP3, MIR219A1,
LINC03011, RASL11A, DSEL, ENSG00000267048, RUNX3, DERL1, DDIT4, RNU6-9, ENSG00000253631, LINC03122, DNAJA2-DT, SF3A2, NFYC, GHDC, SLC37A1, NPTX1, PYROXD2, RPS17, ADO, ENSG00000229520, MYBL1, ENSG00000254812, ENSG00000259867, ENSG00000255326, PPP3CC,
ENSG00000283142, PDPN, SNORA74D, TCEA1, TWF2, NPHP3-ACAD11, GLS2, GIPC1, MIR5696, HOXD12, DIAPH1, AF241725.1, AFTPH, PILRB, DCAF4, NR1D2, SYS1, YIF1B, SCD, EVA1A, DIP2A, ENSG00000263096, BICC1, SLC9A5, ENSG00000258623,
POMK, DLG1, AC107373.2, DGAT2-DT, TEX41, HCFC2, CARTPT, IL12RB1, LINC00964, SRCIN1, CRPPA-AS1, ESRRG, ENSG00000234703, BNIP1, ZNF624, IFT27, ENSG00000236333, LOC101928796, HACD1, F11R, SEC13, CAMK4, TRIOBP, UBL7-DT, CYTH4,
IGLV4-3, COBL, GUSBP5, DBP, ASCC3, ACOT13, H3P25, FOXF1, RAD1, CHGA, GPRC5D-AS1, MIMS2, ENSG00000226242, IKBKB, VPS25, EVC2, ENSG00000261029, TBXAS1, CAP1P2, LOC124904917, LOC124900449, DAGLB, NAF1, USP45, AC098850.2,
AC009163.7, TLCD4-RWDD3, LINC01914, DNAJC21, MATN2, NARF, C11orf91, PCNX2, ENSG00000226989, PRDM6, RNA5SP324, ZHX1, ACVR1C, CASKIN1, MYOZ3, CCR7, ACCSL, RETSAT, PBX2, MGST2, ENSG00000267322, RAPH1, RUSC1-AS1, ARMC9, RPL7AP79,
ALDH1A3, ENSG00000248613, RPS6KA2, LINC00463, UBOX5, TPX2, TUBA3GP, CELSR1, RBM43, MIR193A, ENSG00000204685, TOMM20L, DGCR6L, ANKRD26P3, EIF4ENIF1, PAX8, DHRS1, NDUFV3, ZKSCAN3, UCK1, CCDC40, RNF6, ENSG00000271361, ZBTB7C, MIR4645,
ZNF814, RNF4, KIF25, ANKRD52, CDH7, ADCYAP1, ENSG00000275312, NACC1, PRKAG1, MAP2K5, BACE2, NEMP2, RPL17P33, ETV4, AP000894.4, ENSG00000282278, TIMM8A, SLC1A2, DAAM1, PIGA, TCEAL7, ZNF566-AS1, EXOSC1, C1orf167, ENSG00000258647,
BGN, ENSG00000269476, ELL3, CYP20A1, AC008735.2, AC093512.1, SEPTIN9-DT, SLITRK5, ZFYVE26, ZBTB11, ENSG00000255780, ENSG00000272692, AC067817.2, SUV39H1, ENSG00000237212, WDR36, ECPAS, SMC1A, MALAT1, ETNK2, ENSG00000272523, SPESP1, WDR5B-DT, USO1, AC004908.2,
RGMA, BRAP, CARD9, ENSG00000238018, RPL22, LOC115308161, FGGY, AC026979.1, LDHA, COL23A1, C12orf57, CPS1, HSD17B1P1, STN1, GSK3B, AL160408.2, ENSG00000229992, PNLDC1, ENSG00000279879, TCP11L1, AC013553.3, NIPAL2, ITGAM, DGKA, ENSG00000270069,
ENSG00000227036, USP3, TANGO6, SLC30A6, CXCR4, PHF24, CLDN6, PPA1, EOLA1-DT, ENSG00000232354, ENSG00000232912, LOC100421087, ENSG00000213344, LOC124900457, RPS3AP32, AC022098.2, PARG, ENSG00000231102, AC130371.2, ROCK2, ENSG00000261220, ENSG00000226595, AC211433.2, TFG, ENSG00000249141,
BRF2, PGA5, NKILA, SLC12A4, RNU6-358P, TSHZ2, PRDM10, ENSG00000237705, MAGEF1, ZNF470-DT, ITGA6, PPP5C, ST8SIA5, KHDRBS2, YTHDF3, SCAANT1, C2, MAEL, AP000769.2, ENSG00000265833, RNFT2, MIF, ANKRD12, PLBD2, PIN1,
ENSG00000237301, ENSG00000225402, MYL12B, WDR24, UTP25, AL161785.3, PAQR5-DT, RNA5SP89, JPH2, ENSG00000269118, SH3BP4, CNNM4, PHRF1, ITGB1BP1, DGKZ, FXYD7, TSSK4, S100PBP, MIR6515, TRIM69, ENSG00000244879, NFATC4, IGF2BP3, LDLRAD2, S100A7,
ENSG00000256566, CORO2A, NUB1, AP003119.3, ENSG00000279827, UBE2B, LRRN4CL, URGCP, CYP2U1-AS1, AC105345.1, RNU6-917P, LAMB2, RN7SL832P, GCC2, CGB2, NRIP3-DT, ENSG00000237126, GDF6, MAPDA, POMP, ENSG00000214832, POU6F1, KDM3A, DCAF7, AL392172.1,
ENSG00000231160, PIK3C2A, TMEM39B, AL359397.1, MARVELD2, SUSD2, MT-TE, LPIN3, ENSG00000267146, MIR30D, RB1CC1, POLR2J4, ABCG1, LOC100422319, PRKCSH, LOC100288001, VPS9D1, ENSG00000254427, AC009318.4, ENSG00000232298, LCN15, AC005544.1, FAM234A, PRDM10-DT, EME2,
RAD51-AS1, CFAP20, LINC02029, ZNF79, PLEKHG2, ENSG00000279959, DHX29, RNU4-68P, CLN3, MAP3K9-DT, SPTY2D1, ZNF576, FJX1, AL451042.1, EXO1, TBC1D15, HSPA5, SUGT1P1, AC093249.2, MRPL43, ZNF543, PARVG, RAB5B, PNKP, AC243960.3,
HOXA4, KRT80, ENSG00000228335, MED28, REEP3, RAB3GAP2, CRYZ, BLOC1S3, MID1, HOXC-AS2, SH3YL1, HERC1, CYBA, ENSG00000262222, ARHGEF18, TTPAL, PAPSS1, ENSG00000260123, USP1, MORC2, PTDSS1, ENSG00000236591, LINC02194, NEURL3, CCDC9,
KIF15, ANKRD42-DT, MTF2, AC137579.1, ENSG00000237276, HSPA2-AS1, SNORD4B, DHX58, PHC3, ENSG00000226200, ENSG00000242154, CTH, CDC37L1-DT, SLITRK4, AMDHD2, FGFR2, MSH3, RN7SL803P, ENSG00000203307, TTC5, BHLHE40, ZMYND15, DACT3-AS1, ENSG00000169084, ESPN,
SCAMP3, TP73, ITFG2, ENSG00000196951, ENSG00000255835, SOD1, DCDC2C, ENSG00000270788, RNF11, FAM117A, EDC3, DDX46, NXT1, THEMIS2, RN7SKP190, YEATS4, PKD1L1, KGD4, SLC18A1, VPS13D, CDK4, ZNF593, STIMATE, GS1-24F4.2, EBLN3P,
RPL17P52, AL157813.1, PPP1CB, CREG2, OSGIN2, ENSG00000242814, B3GAT3, FBXL7, CCNDBP1, PPM1B, HINFP, CAMK2G, TMEM44, NPAS1, ENSG00000224430, NKAPD1, ENSG00000259609, AC144450.1, ST20, LINC02257, BDNF-AS, STK16, UBXN2B, AL031600.3, EVA1C,
ENSG00000237073, HSPB9, ZNF41, ZNF776, CSRP1, RTTN, CACTIN-AS1, SEMA6A-AS1, NUCLEOLIN, PLXNB3, RPL39, STXBP6, GNB1L, TRIP10, RETREG2, CLEC2D, AC120498.6, SNORD104, TTLL1, RNA5SP237, PFDN5, AC137630.2, ENSG00000188002, ENSG00000234502, VCAM1,
NEPRO-AS1, TP53AIP1, RCC2, MIR6788, MIR373, SUN5, ORC1, MBTPS1, WTAP, KIF5B, PRAG1, HSP90AA1, PAPOLG, POU4F3, TUBA8, ENSG00000259700, ENSG00000224311, UBQLN2, ENSG00000258981, ITPA, GH2, SCAF4, JARID2-AS1, P2RX4, BASP1,
UBE3D, CNTNAP3, CCDC85B, AL807757.1, ILF3, IQCH, CHKB, ABHD3, LRRC32, RPS17P16, RSRP1, ENSG00000257622, CD99, AL161638.2, LYNX1, TXNRD2, PLEKHA4, ELF2, MRAS, MYH16, CDCA2, SLC25A32, ENSG00000259699, DNAAF1, GLT6D1,
ENSG00000270604, ENSG00000271013, C5, ENSG00000224467, MIR4726, CDCA7L, LPGAT1, CDH3, AC097639.1, IDI2-AS1, RN7SL153P, ENSG00000249249, SPRY4, FASTKD1, UQCC4, CHD4, ENSG00000272772, ENSG00000234811, DEK, FBXO30, MIR3651, SLIT2, SLAMF8, AC021188.1, CAGE1,
CLUL1, LINC01029, MTX3, AL355075.3, FBXO31, JAK3, BTF3L4, RNU6-887P, DCXR-DT, SZT2, ENSG00000267418, ZNF200, NUCB2, CDCA7, VDAC1, ADD1, AKAP13, CTRC, APEX1, TOX4, PHLDB2, SLC44A3-AS1, ENSG00000261215, COPRS, MIR4754,
DPH5, AC005394.1, LINC01460, KIAA0930, TILRLS, SLC2A6, SERPINA12, TLK1, ENSG00000234629, PODXL, SLC28A1, ENSG00000259522, MAGEA10, AL391422.2, MEX3C, AC145285.6, AL132711.1, LINC01800, ENSG00000228585, BRWD3, LOC100288683, DGKQ, AC011586.1, ZNF516-AS1, KDM2A,
ENSG00000223508, PTGES2, UBE2Q2P1, SAG, LINC01778, PDCD6, PPP2R2B, MIR638, KBTBD8, DHX40, THBD, LYPLAL1, SULF1, ZMYM4, SVBP, AC090044.1, ARHGAP31-AS1, OR5AU1, HCG9, GOLGA1, ENSG00000217372, GPX2, LOC105370921, B3GALNT2, RAB5A,
AL049629.1, RPS6KA3, MAN1A2, ENSG00000148362, RORB, SYNPR, CNPPD1, TMEM219, LINC01584, NDUFV1-DT, RNF121, AP003385.3, LINC01815, AL353803.4, RNF32-DT, FTMT, GFUS, ENSG00000223746, LRFN4, SCMH1, AC079305.3, MIR4488, AC026355.3, ENSG00000250850, ENSG00000235332,
ING2, E2F7, CD274, SGCB, SLC27A5, IKBKB-DT, RBBP9, NOAZFP, COPA, ENSG00000276528, TPCN2, ENSG00000225978, ENSG00000260778, LINC01635, XYLT2, TCFL5, CERK, AC021818.1, LINC01770, GPR75, MNMIP1, ALG5, AC108751.4, AC145285.3, DNAAF10,
MYL10, ANKRD27, ENSG00000259703, SNTG2, ATP6V0A1, FARP2, SRD5A3, ZNF7, TMEM187, NFATC3, CHMP4B, GLUD2, SP8, CSRNP2, RN7SKP192, TBC1D2B, PAX5, LINC00851, LOC105370654, ZCCHC14, CHIAP1, ENSG00000253560, GSG1L2, SWAP70, SOX7-AS1,
JMY, MGAT4C, GEMIN7, SLC2A1-DT, PPM1F, GALNT17, ENSG00000227543, SNF8, C5orf15, DVL1, AC011005.4, MPPE1P2, EDNRB, C17orf58, PHKA2, ENSG00000106540, ATG16L1, ABCC1, ENSG00000236347, SNX3, DBNL, BMP1, ENTPD8, RESP18, LOC124900414,
AC007036.1, MAGEA12, GPS1, LINC01410, ENSG00000267786, VAT1L, PLCE1, LOC124906144, TPD52, EML3, UBE2V2, CSRNP3, APOO, LOC100422300, WDR70, AC005330.1, LINC02716, SKA1, ENSG00000245552, ZNF283, SPACA6, KCNH5, RNU6-1041P, LINC01526, AJ003147.1,
AP000317.1, EN2-DT, TPD52L1, TAF8, ERCC6L, RASAL2-AS1, RABAC1, NAPRT, RFC1, ST13P17, NADK2, CFAP20DC, NUDT14, NAPEPLD, PI4KA, ENSG00000182814, TKTL2, MIR27A, ENSG00000280417, PPP1R26, ZNHIT3, PKD1, TXLNGY, CCS, MIR4435-2HG,
EZR-AS1, TRRAP, LINC02003, PFKL, C1QTNF6, AC009088.2, GSDMC, LOC124904795, JUND, AP003355.2, LHB, RORA-AS1, MEGF9, MICOS10, LINC02454, ZNF490, KIFC1, Z94721.1, ENSG00000230067, ENSG00000213885, RNA5SP390, IMP4, ZFAND2A-DT, RHPN1, CTSB,
ZNF860, DAW1, HOXD1, PAGR1, AL590867.1, AC004449.1, LOC105372143, LINC00445, SPATA17, LAMA5, PIGO, AF129075.2, PLIN2, SEC61A2, RPS27, ACSS3, ENSG00000250343, OSTM1, FIGN, FSTL5, SGMS1, ENTREP1, NBEAL2, MOB1A, IFITM3,
AC116036.2, GFPT1, ENSG00000271099, MIR4276, ENSG00000255507, AL928596.1, TMED7-TICAM2, ENSG00000241573, ASB8, PES1, hsa-mir-1253, ADGRD1, EPHX3, SRPK3, PIGG, ENSG00000233891, BAIAP2, DDX10P2, BCL6, LINC01852, WWTR1-AS1, ZSCAN29, PHKB, SYVN1, ENSG00000267604,
RNU2-4P, RHOBTB1, TOX-DT, LGALSL, LINC00661, CHORDC1, DCHS2, GNS, CAPZA1, PRDM7, PRDM8, SRP68, STAM, AC011455.1, LPAR2, PCAT7, LINC02898, SUPV3L1, NEFH, GAD1, METTL22, ENSG00000233825, RFC2, GPAT4, PKP4-AS1,
FBXO48, AL133372.3, MYD88, ENSG00000258325, ERMARD, AC010536.3, ENSG00000226954, AC018866.1, ENSG00000279724, RPL36P11, STMN2, MINPP1, SLC13A2, ENSG00000283580, ENSG00000256717, INAVA, AC090527.3, MRM2, AC105393.1, RNU6-1191P, MTNAP1, GALNT9, PRPF4, RAB26, AC008655.2,
NFIA, SNAP91, TP53I13, ZC3H11A, AL807740.1, ENSG00000258569, LOC101927687, AAGAB, ZHX3, SULF2, WDPCP, STEEP1, RNU6-1066P, CSF2RB, LRRC34, LNCARSR, KRT18P67, SEPHS2, CEP131, ENSG00000227492, TDRD5, YOD1, FRY, HSPA4, METTL2B,
ITGA3, AC026741.1, ISOC1, NUP107, ENSG00000257252, DCPS, DBF4, MYO5A, HGSNAT, PTEN, GUK1, ENSG00000269533, TAX1BP1, SOX10, MORN4, LOC105374629, EPHA2, PAGE2, PPFIA4, PCAT18, WBP2, AL022328.1, ENSG00000282222, ENSG00000230695, UTY,
UBE2E2-DT, ESS2, CSMD3, ANKRD34C-AS1, JKAMP, ZNF223, ENSG00000255254, ZNF500, ENSG00000276784, ENSG00000224032, BRD4, ARL1, AP001469.3, TPRA1, NLRP2, BCRP3, GHR, DPY19L4P1, ABCA7, SSR2, CDC42EP3, ENSG00000263370, PGAM4P2, KRT27, NME7,
DNAJC14, CSHL1, AC090587.2, FAM216A, AC022364.1, CPA6, EIF5B, MLLT3, ENSG00000224484, ENSG00000235717, AL355075.4, TCEAL1, AC074286.1, RNU7-27P, KIF2B, ENSG00000249069, PPP6R1, MAP3K6, GGA3, PMS1, ENSG00000256591, APBB2, VPS35, ZDHHC9, ERICH1,
RUMY2, TOP3A, SPEN-AS1, CPD, AL137071.1, SPAST, CHRNE, AC027307.3, ENSG00000214727, RNF213, SCO1, AC006372.2, STXBP5L, TTLL5, NPTXR, PNRC2, HSPA1L, C19orf73, ZNF282, B4GALT3, XIAP, NCCRP1, CD79A, MYOM1, USP20,
CRADD, CYRIB, AC020978.4, IGLV2-11, AC008738.1, CCDC171, CLDN11, BSDC1, LEPROT, SNX2, ENSG00000249967, ENSG00000235181, CLDN14, ANAPC11, MACROD1, TCN2, ADM, ENSG00000256742, AGBL5-AS1, MRPS26, TCEANC2, WNT11, RNASE8, SUMO2, AC105398.1,
LOC107986400, GMPR2, HEIH, RHOU, GALNT3, ZEB2, AC012508.2, PRKAR2A, DERL3, TMEM101, P2RY2, RAD51C, SNHG17, NUP54, MISP3, HACD2, ENSG00000257953, ZNF408, ADAM19, CISD3, ENSG00000253072, ENSG00000213904, ITPRIPL2, LRRC4B, RAVER1,
SERGEF, ZNF485, POLR1B, AUH, RPS29P31, AC006213.2, AC109462.1, RNF103-CHMP3, AC022154.1, NUDT21, MLF2, FAM219A, AL355306.2, VGF, NUP93-DT, NFS1, AC005486.1, ABCC4, SLC22A17, FLVCR1, ZNF821, ENSG00000239626, ITPRIPL1, OIP5, SLC60A2-DT,
AL139384.2, ENSG00000226445, MRPL27, CAST, ENSG00000276087, SLC25A6, LAYN, MTCP1, C16orf95-DT, ENSG00000256377, ABCF1, ARHGEF11, RMP24, RPL17P39, ENSG00000228755, RN7SL798P, AC090912.1, TLX3, MAGOH, DHX8, LOC100507250, ARHGEF33, ADRA2A, ENSG00000223653, TRMT1L,
PLBD1-AS1, Z97653.1, AC233701.1, SORBS2-AS1, CYB5R1, SLC9A6, GTF2A2, SNRNP48, HMSD, ENSG00000223812, PDZD11, FAM229A, ENSG00000225975, ENSG00000246627, LIMA1, SFTA2, ENO2, SCML4, ENSG00000253603, LOC124905258, SPG11, SRRM1, ENSG00000226862, ZNF497, WWP1-AS1,
NAXD, ENSG00000268858, KLF16, LRRC51, AP000936.1, ARPC3, ENSG00000228330, ENSG00000258539, PML, ARIH2OS, LOC101928446, PKN2, AC019197.1, ZNF428, LRRCC1, CADM3, CHMP2A, ENSG00000280671, CEP15, AC016999.1, ADGRG6, PRR15L, SLC25A37, SNORD3J, CYTH2,
DLD, ZNF48, ENSG00000256906, RNF103, LINC00303, PHF19, MIR4525, AC245088.2, AC025262.1, NAGK, CYP1A1, CCZ1B, PART1, AL133240.1, GPN3, WASF3, GNPDA2, ENSG00000230165, AC007513.1, MIR4475, ENSG00000255641, RNASEH2A, FOXN3, LY6G5C, ABAT,
ENSG00000240063, UBIAD1, ENSG00000267827, OXR1, CLK3, H1-8, MIR3936HG, ENSG00000236217, POP7, ZNF350, DRC8, ENSG00000223488, KANK3, ACSF2, RNF111, KCNC4, LINC01072, ENSG00000215367, LINC00933, PIK3R5, ZNF536, KRABD5, RNU6-1306P, B3GNT8, ENSG00000269961,
ZNF511-PRAP1, ENSG00000261810, C3AR1, SNAPC4, ENSG00000267740, SYTL1, MFGE8, PLSCR4P1, LOC124901355, ZFAT, PIGS, BUB3, TAP1, H2AC17, CT75, FAAP24, MFAP1, ENSG00000226666, LINC02828, SPIN3, IQCK-AS1, RARB, NBPF12, LINC02330, ZBTB20,
STC1, ZSWIM6, SLC33A1, COX7A2, UBE3B, AL445471.2, NOD1, CEMIP2, SENP8, ENSG00000263082, PPP1R42, AL035427.1, PAK3, PITPNM1, PRKRIP1, ENSG00000250244, GPR19, MINDY4, CLDND1, SMC4, RPL9P30, SURF4, ZNF438, MKNK1, RFX5,
ENSG00000254929, ZNF550, ADIPOR2, ENSG00000270673, ENSG00000231243, TMEFF2, ADAM12, CLHC1, KAT2B, ENSG00000167807, AL049541.1, DPYSL3, RNU2-71P, AC125494.2, ENSG00000279809, ENSG00000265008, MSL2, AC005540.1, FNIP2, ENSG00000260285, AP001025.1, METTL17, PROC, ZC3HC1, ARC,
ARMCX1, ENSG00000235200, MAB21L3, CEP290, CWC22, SNRPF, DCAF15, AC015908.3, ENSG00000261832, ENSG00000253133, CKAP5, MCM7, STK25, AL611929.1, MLXIPL, LINC00886, FAM220A, UHMK1, NAT14, BLTP3A, THSD4, AKAP11, MEIS1, ARHGAP24, GOPC,
NECTIN2, ZIC2, ZBTB37, AC079336.4, GATA4, STRBP, PIK3CA-DT, LOC100418961, ENSG00000235408, AC025754.1, AGMO, ERMAP, STRADA, ENSG00000273084, NAAA, NDUFB8, MCF2, LINC00302, EPRS1, GCH1, ENSG00000273047, LPXN, PTPRB, EXOC6, ENSG00000236816,
ENSG00000228082, AL161896.1, BAG3, C4orf33, ENSG00000274259, SLC39A13-AS1, COQ10A, OTUD7A, CAMSAP1, AP2A2, RDH11, RPS4XP16, LRRD1, HTD2, RGS3, LGALS3, FBXO21, LOC100419859, TATDN3, NUP98, KNG1, DHCR24, LTBP2, RPL22P19, PCTP,
CEP350, GET4, SLC25A12, ZNF90, RNU6-1231P, MFSD12, LINC00943, RNU6-1216P, RANBP2, NME4, ENSG00000279689, NEU4, BBC3, ARF3, ENSG00000244723, SNRPE, AC025287.3, TTC7A, PLD2, LOC105372435, LINC00639, AL033379.1, CHKA, APBA3, DMGDH,
SLC4A11, KRTAP21-1, LINC01145, ARHGAP26, RGS17, SCO2, RNU11, TPD52L2, COLGALT1, AFF4-DT, KANSL1, RNA5SP101, ENSG00000234872, SPAG7, CLRN1, SMARCAL1, CREB1, KRT8P25, LURAP1L-AS1, ENSG00000283445, SPIB, AL442125.1, UGDH, MIR4734, STMND1,
SLC5A3, MRPL41, CDR2-DT, ZMIZ1, ENSG00000223725, SEPTIN1, COA4, C12orf43, TUBA1A, NR2C2, DNAJC19, ATP10D, LZTS1, MCU, ENSG00000259003, TRIM9, LOC124904863, GAS2L2, SCIN, ACOT7, JAKMIP3, SDC1, ELN-AS1, HMGB3P22, ENSG00000253569,
RPL23, LINC00881, ZNF561-AS1, GUSBP12, SMAD6, BALR6, PRKCD, CPSF4L, ENOPH1, CAPG, ATP10A, ARMCX5-GPRASP2, LINC01116, GOLIM4, ENSG00000271150, MTCO3P12, LINC03053, TOP2B, HNF4A-AS1, EXOC7, E4F1, ERBIN, ENSG00000260274, TM9SF3, MOCS2,
AC010163.1, CYTH3, PHF7, ENSG00000283269, RNA5SP445, ENSG00000230337, MTAP, ADGRD2, OCIAD1, CDK11B, FZD2, NUDT15, RNU6-8, MTMR12, ZNF525, FCRLB, PFKM, CDIN1, KCTD17, MOAP1, PSME3IP1, AP001107.3, EPHA5, CBX4, IL27RA,
MIS18BP1, BMP6, NUAK1, PTPRG, EEF1AKMT3, NOX5, ENSG00000219163, CEP57, AC011389.2, KCNJ5, CDKL1, ENSG00000258657, RETREG3, SMPDL3A, ADAM32, LRRC49, TBL2, RN7SL789P, CORO1A, KCNK4, GCA, IRS1, CNIH2, ENSG00000244265, RPL23A,
ENSG00000187536, KLHL11, SDCBP2, S1PR2, EGR1, SLC25A20, IQCH-AS1, AC018648.1, TSLIG1, ZSCAN16, ST3GAL1, AC107884.2, GALNT7, PNPLA8, ZNF311, AC005523.1, LMAN1L, H2BC14, IRS4, AL353651.2, ENSG00000230132, ZNF468, DCTN6, ANKRD1, SIX6,
LOC101928295, ENSG00000274732, RNU6-920P, GPS2, OTX2, SUGP1, SPATA31G1, NUDT7, FAM209A, AP001062.2, CIP2A, RN7SKP44, SLAIN1, AGTR1, BANCR, ENSG00000267245, PPM1M, ALDH7A1, GLOD4, SCTR, TRUB1, AP003123.1, PACRG, ANKRD45, LINC01587,
ATAD5, ENSG00000268070, LYRM4, ENSG00000260345, CTU1, AOPEP, RSPH1-DT, SLC34A3, ENSG00000251151, LINC02958, ERCC6L2-AS1, AL583722.1, AC007620.2, ANKRD31, PPM1A, ENAH, NR5A2, PRKCZ, WDR20, TTC9C, AC137590.2, IQCK, PDZK1IP1, PPARGC1B, DSCR4,
ESRP2, F12, PTER, ARHGEF3, SUPT16H, AC016735.1, PPP3R2, ISY1, NDUFS6, ENSG00000232504, RUSF1, ZNF221, ENSG00000149557, PPP1R10, PIP4P1, ENSG00000266858, TBL1X, ABHD14A, RN7SL563P, ASIP, ZFP3-DT, MPHOSPH8, NPW, TBC1D1, PCSK7,
PCSK1, AL137798.1, ZNF608, SYF2, UBQLN4, AP003306.2, SCRN1, RUFY4, RPP30, VASP, ENSG00000224318, ENSG00000241103, GAPDHS, RAD21L1, CALY, ZNF695, LPCAT4, PRRG2, ENSG00000239804, UBE2M, UQCR11, ZSCAN20, MZT2A, CTPS2, KPNA1,
CCDC117, PSMA4, GAA, CMKLR1, ENSG00000279601, RTL6, CHCHD2P1, KIF1B, ABCF3, NKAIN2, ATP2A1-AS1, ATP6V1D, AOAH, SHLD1, ERCC6, ENSG00000273015, KRTAP9-8, HSPA4L, ENSG00000257718, CHLSN, LOH12CR2, XXYLT1, ENSG00000223377, PTCD1, KC877982.1,
SLC7A9, MS4A15, IER3, ENSG00000279747, MAEA, GDNF, ENSG00000258566, ANKRA2, AC018653.3, ENSG00000267676, MPC2, CSMD2, ENSG00000235910, SLIT1, SLC35C1, ENSG00000267014, AC080078.2, SNRNP40, ENSG00000268034, RB1, MTRFR, ERFE, QNG1, ENSG00000267422, CADM2,
UBR7, RYR2, DDX49, HSD17B14, LRRC57, CERS5, SPATA31J1, RIBC1, LOC107986494, PIP4K2B, AP001269.4, AXIN2, CRIM1-DT, ABCC5, NUDT16-DT, FBXL6, AK4, ENSG00000226059, SOBP, SIKE1, AC005342.2, TPGS2, KPNA4, PTK6, AP5Z1,
EGFR-AS1, NPB, ENSG00000224911, LINC00163, PAH, LOC100422519, CLN8-AS1, TSSC4, IGLVV-66, SNX5, TMEM161B-DT, AL589765.4, ENSG00000279443, COL6A2, TCEAL9, DAPK1, INPPL1, RGS2, ATP8B1, LOC100288637, MIR548AQ, RPL13, RALGPS2, EDC4, AL136295.7,
RN7SL835P, LNCOC1, ZNF396, GPR35, MORN5, NIPSNAP2, HMGCS1, ENSG00000224666, AC012317.1, KIF4A, TNFAIP3, LPP-AS2, PBX1, FBLIM1, FOCAD-AS1, H3C10, ENSG00000248127, NGLY1, TLNRD1, DOCK10, BRCA2, LRFN2, CLEC18B, MMACHC, AKR7A2,
EVI5L, SHQ1, NCKIPSD, LINC03146, CERS6, RN7SL625P, PIGR, MAP1A, LINC00662, MLLT10, LINC00504, ENSG00000255088, MIR543, TYW3, YME1L1, AC005229.4, UBAC1, CDKN2AIP, PI4KB, ADAP1, ZBTB9, IGFL2-AS1, IFI30, MIR618, BEX2,
SEPTIN11, ST3GAL6, KLHL36, STAG3L5P, ATAD1, PCAT19, LCN8, CHD1, LIMD2, PRM3, MANF, RASSF7, SPSB1, NEK1, ARK2N, MGAT5B, TAF1, ENSG00000203363, VAMP5, LAD1, CFAP97, LORICRIN, ENSG00000226261, SEPTIN6, ENSG00000279543,
KLHL20, RRS1-DT, FAM53B-AS1, GNG5, ZNF324, KPNA2, CA13, AL161421.1, SH2D2A, PLPP5, SUCLG2, PDXP-DT, ENSG00000272921, TMEM170A, PRDX6, FLVCR2, AC012511.1, C19orf25, JADE1, ENSG00000227946, KCNK1, KLF1, DECR1, AC092327.2, SCARB2,
ECEL1, TTC7B-AS1, MAPRE3, ENSG00000176933, UNC80, CYP26B1, GNE, IQSEC3P2, NPC2, LINC00685, SPIN4, USP39, IQSEC1, SPG21, TYK2, NSUN4, SCFD1, GNA14-AS1, PCDHA12, ENSG00000228901, XPO7, ENSG00000272162, SLC6A17, TNRC6C, AC121764.1,
UMPS, AL731555.1, AL356414.1, ENSG00000250666, BICDL2, SCAND3, PPIAP68, ENSG00000253712, FAM219B, ARL5C, RBM34, AC007448.3, CLDN12, HOXA5, BLTP3B-DT, ENSG00000254333, NT5C3A, NSUN3, ATG101, ENSG00000243680, PGLS-DT, ENSG00000268364, ADAMTS3, ITGB1-DT, FLJ13224,
SLC35B4, NLRP12, RCC1, CA8, MCEE, SPTLC2, TRIB1, PARP10, TENT5D, HCG25, TDP2, CEBPA, TMEM231, FOCAD, ITGA9-AS1, STX18-AS1, OSBPL6, SRSF2, SLFN12, AC074389.3, LINC02072, SLC60A2, CHADL, POPDC2, RNU2-56P,
SH2D5, ODF4, CHMP4C, ENSG00000248015, ENSG00000245281, LOC107985876, FGF1, SLC24A5, TNK1, RNU6-373P, RHOXF1P1, AP001432.1, SUPT16HP1, ZFP36, FBXO27, GUCY1B1, FOXA3, MIR3142HG, VILL, ENSG00000132204, ZNF136, NSMF, ZNF337, PTPRU, NUP37,
NDUFA6-DT, SHMT1, LINC01551, DHRS4, HYCC1, ENSG00000214559, TMEM132E-DT, LOC124902108, AC078929.1, LEMD2, ENSG00000229766, ASH1L, ACTG1P19, SLC25A38, AC061709.2, SDAD1P1, CLCN2, REV3L, RPL26L1, ARMC1, NRG1, SUSD6, ENSG00000256385, KMT5B, ENSG00000206120,
ENSG00000245526, AC027018.1, MIR4309, DNAJC8, ATF7-NPFF, ENSG00000230284, JUN, MKRN7P, AC010319.5, AL034548.1, AC122129.2, PKIB, PKIG, AL135905.1, ENSG00000226465, LOC101927896, ZEB2-AS1, OR6C75, BSCL2, CNTNAP2, ENSG00000228045, SMAGP, CTSK, PHB2, ENSG00000279789,
TLE1, FAM47E-STBD1, SNX18, RNU6-652P, LSM2, AC024267.6, SDHAF3, RNMT, KATNIP, H3P29, MIR5003, SLC38A4-AS1, SLC6A12, RRBP1, SH2D7, ADRA2C, GAS6-DT, AK2, MIR4441, FITM2, CDC23, CBR3-AS1, ANKFN1, BARHL2, TGFBR1,
ST3GAL3, IL18RAP, TGM2, MAFK, AC026471.1, SOD2, NTRK2, MEMO1, ZFP62, ZBTB26, PEX3, ELMOD3, ENSG00000146521, SEC24A, ENSG00000125899, ENSG00000279865, TMEM38B, TP53INP1, ENSG00000230091, ENSG00000258790, HIRA, AC073314.1, CARD10, ENSG00000271949, EIF4E1B,
LINC01126, PLAA, CENPU, DOCK9, KCNQ1OT1, NDNF, ENSG00000279366, AFP, LRRC71, TAT-AS1, BCOR, COX20, ZNF747, ABHD18, MIR765, EIF2AK4, APIP, ENSG00000250482, MAP6, KCTD21-AS1, UCKL1, AL645941.1, RNF8, DYNLL1, ZC4H2,
ARHGAP35, EPAS1, SCUBE1-AS1, ENOX2, KRI1, WSCD2, AL121820.2, ZNF724, PDHX, MRGPRX4, B4GAT1-DT, RRP12, LIPA, ELFN1-AS1, KILH, GOT1-DT, MCF2L2, DNAJB5, SNAPC1, SOX2, TMEM248, ZNF768, BCRP8, AK7, RPL7AP38,
SLC10A1, MAPK3, LARP1B, ITPRID2, C1QTNF12, RAD23B, AC019131.1, PAF1, SRCAP-AS1, LINC01812, NAXE, SNORD25, ARL6IP5, ZFPM1, NDUFA6, AKAP10, OR4D11, ENSG00000280226, MIR3912, AL136309.4, AL161756.1, PGAP6, ADCY8, ZDHHC3, PPM1K-DT,
ACVR1B, NRCAM, ZC3HAV1, NIBAN3, KIAA0825, RN7SL736P, HHLA1, ENSG00000283016, GABPB1, FANCG, IFI27L1, AC007686.3, GPRIN2, TM9SF1, PVRIG, ABCA1, SERPINE1, C2orf78, ENSG00000258457, SNORD116-3, GLYATL1, SNORA24, HSF2BP, ENSG00000255992, ZFPM2
